Gene set: ACVRL1
Species: Homo sapiens
Database: Harmonizome dataset Pathway Commons Protein-Protein Interactions
Description: activin A receptor type II-like 1. This gene encodes a type I cell-surface receptor for the TGF-beta superfamily of ligands. It shares with other type I receptors a high degree of similarity in serine-threonine kinase subdomains, a glycine- and serine-rich region (called the GS domain) preceding the kinase domain, and a short C-terminal tail. The encoded protein, sometimes termed ALK1, shares similar domain structures with other closely related ALK or activin receptor-like kinase proteins that form a subfamily of receptor serine/threonine kinases. Mutations in this gene are associated with hemorrhagic telangiectasia type 2, also known as Rendu-Osler-Weber syndrome 2. [provided by RefSeq, Jul 2008] (NCBI Entrez Gene Database, 94)
Link: http://www.ncbi.nlm.nih.gov/gene/94
Set type: interacting protein
Association: protein-protein associations from low-throughput or high-throughput protein-protein interaction data
Measurement: association by data aggregation

Genes (33):
ACVR2A, HRAS, TGFBRAP1, SMAD7, SMAD6, HSP90AA1, TSC22D1, LRG1, PEG10, TGFB1, NRAS, BAMBI, TGFBR1, IGSF1, RRAS, MAP3K7, NR1H2, SNX6, TGFBR2, SMAD5, MAP3K7CL, UBR5, SMAD9, ITGA5, INHBA,
ENG, SMAD1, TGFB3, CSNK2B, FKBP1A, XIAP, SMAD2, SMAD3
